Organism: Homo sapiens
Source: DSigDB
Evidence: PubChem bioassay activity

Targets (5):
- CYP1A2 (cytochrome P450 family 1 subfamily A member 2)
- CYP2C19 (cytochrome P450 family 2 subfamily C member 19): Potency 10.0 uM
- KCNK3 (potassium two pore domain channel subfamily K member 3)
- TDP1 (tyrosyl-DNA phosphodiesterase 1): Potency 13.3359 uM; Potency 26.6086 uM
- TSHR (thyroid stimulating hormone receptor): Potency 12.5893 uM

Compound: JWH-015
